Organism: Homo sapiens
Source: DIANA-TarBase v9

Targets supported by qCLASH (1):
- GPR151 (G protein-coupled receptor 151)

microRNA: hsa-miR-6787-3p
